GO term: sodium:iodide symporter activity
Species: Bos taurus
Database: Gene Ontology annotations
Description: Enables the transfer of a solute or solutes from one side of a membrane to the other according to the reaction: iodide(out) + Na+(out) = iodide(in) + Na+(in).
Identifier: GO:0008507
Synonyms: sodium/iodide symporter activity
Parent terms: is a iodide transmembrane transporter activity; is a monoatomic anion:sodium symporter activity
Aspect: molecular function
Evidence codes: IBA biological aspect of ancestor; IEA electronic annotation

Genes annotated directly (1):
- SLC5A5 (solute carrier family 5 member 5): enables, IEA; IBA
